# ROCK1 (Rho associated coiled-coil containing protein kinase 1)

Organism: Homo sapiens
Source: KEA3, PTMsigDB library
Content: substrates from PTMsigDB

Substrates (30):
- ARHGAP19 (Rho GTPase activating protein 19)
- PTEN (phosphatase and tensin homolog)
- VIM (vimentin)
- MAPK8IP3 (mitogen-activated protein kinase 8 interacting protein 3)
- DAPK3 (death associated protein kinase 3)
- MYL12B (myosin light chain 12B)
- PTK2 (protein tyrosine kinase 2)
- LIMK2 (LIM domain kinase 2)
- MYL9 (myosin light chain 9)
- PRMT5 (protein arginine methyltransferase 5)
- H3C1 (H3 clustered histone 1)
- PFN1 (profilin 1)
- DPYSL2 (dihydropyrimidinase like 2)
- RDX (radixin)
- MSN (moesin)
- LIMK1 (LIM domain kinase 1)
- ADD1 (adducin 1)
- FHOD1 (formin homology 2 domain containing 1)
- SLC9A1 (solute carrier family 9 member A1)
- ARHGAP24 (Rho GTPase activating protein 24)
- EZR (ezrin)
- SOX9 (SRY-box transcription factor 9)
- GFAP (glial fibrillary acidic protein)
- ARHGAP35 (Rho GTPase activating protein 35)
- SCRIB (scribble planar cell polarity protein)
- DES (desmin)
- PPP1R12B (protein phosphatase 1 regulatory subunit 12B)
- RND3 (Rho family GTPase 3)
- PPP1R12A (protein phosphatase 1 regulatory subunit 12A)
- MARCKS (myristoylated alanine rich protein kinase C substrate)
